# vestibular receptor cell morphogenesis

Organism: Mus musculus
Source: Gene Ontology annotations
Aspect: biological process
Evidence codes: IMP mutant phenotype

Any process that alters the size or shape of a vestibular receptor cell.

Genes annotated directly (1):
- Ptprq (protein tyrosine phosphatase receptor type Q): acts upstream of or within, IMP PMID:22357859

Further genes annotated to more specific terms (1):
Pls1

Identifier: GO:0060116
Synonyms: vestibular hair cell morphogenesis
Parent terms: is a embryonic morphogenesis; is a cell morphogenesis involved in neuron differentiation; part of inner ear morphogenesis; part of vestibular receptor cell development
Child terms with annotated genes: vestibular receptor cell stereocilium organization (1)
